# negative cofactor 2 complex

Organism: Danio rerio
Source: Gene Ontology annotations
Aspect: cellular component
Evidence codes: IBA biological aspect of ancestor

A heterodimeric protein complex that can stably associate with TATA-binding protein on promoters, thereby preventing the assembly of transcription factors TFIIA and TFIIB and leading to repression of RNA polymerase II transcription. The two subunits, NC2alpha (Drap1) and NC2beta (Dr1), dimerize through histone fold domains of the H2A/H2B type present in the amino termini.

Genes annotated directly (1):
- drap1 (DR1 associated protein 1): part of, IBA

Identifier: GO:0017054
Parent terms: is a RNA polymerase II transcription repressor complex
